Factor: SUMO2 (small ubiquitin like modifier 2) (part 7 of 7)
Species: Homo sapiens
Database: GTRD 20.06
Method: at least one ChIP-seq meta-cluster of the factor in the promoter, -1000 to +100 bp from the transcription start site

Bound genes, continued:
SEC14L1, USP30, ATG10, WWTR1, TFEB, RGS3, MMS22L, TMEM64, LOC100506235, METTL3, HECTD1, ENSG00000249141, NHP2, POLR2J, RPL30P3, CBLL1-AS1, CACNG2, PRELID3BP11, ZNF418, DDX18, GSK3B, NAA60, CD8A, NELFE, PRR27,
BRSK2, DLG1, ASRGL1, TPRN, ENSG00000235354, ZNF507, GPRC5D-AS1, ENSG00000248101, ARL6IP6, ENSG00000267142, TMEM238, HCCS, BRINP3-DT, RAET1G, ENSG00000230515, ZNF594, BHLHE41, RAB22A, SDC2, ENSG00000272896, PARAIL, ZNF251, IWS1, CFD, ENSG00000264070,
KCNAB2, TLCD4, ENSG00000238048, SPAG4, RC3H1, CYP2R1, AC012038.1, TMEM179B, PPP1R14B, APLF, ENSG00000233008, AC006566.1, CNOT9, TBCD, ZNF732, CSRP2, HDAC6, DPF3, RPL24, PRKCZ, ARMC2, LSM10, ENSG00000176124, SBNO1, PTBP1,
ENSG00000218996, THAP9, ING5, DNMT3A, EEF1DP2, RSPH4A, AC211476.2, RPS10, AL162386.2, PRORP, SNX16, PRKRA, NOMO1, SMARCAL1, TLE2, EPG5, ENSG00000253919, AC079447.1, LOC107984948, MTTP, BAIAP2-DT, GAREM2, ZNF880, ENSG00000237719, ARL17A,
LDLRAD4, CAND1, AC006213.2, DENND1B, PIWIL4, RNF13, AC009309.1, ILF2, UBE2E2, ATP6AP1, NUDT2, DHDH, AC012081.1, GEMIN7, CCSER2, CCT6P3, FRMD8, ZFR2, UGT3A2, LINC00261, CLYBL, AC002310.4, AC008686.1, LOC105371762, ARHGEF16,
SUSD4, UBE2D3, CORO7, PTGES2-DT, DBX1, DYSF, MNT, ENSG00000254791, IL18RAP, ZDHHC20, MIR6782, AC100793.4, RBM19, CPED1, AC092944.1, REDIC1, KIAA0825, SNORA13, TAPBPL, GLRX2, AC080013.3, RNU6ATAC32P, MED13, FAM117A, AKIRIN1,
SNRPA1, TATDN2, SNHG4, ENSG00000223508, GGCX, DOLK, ITK, ENSG00000231840, NAT14, LOC124906348, ENSG00000280890, PDE7B, HSD11B1-AS1, LIN7B, LRRC28, ENSG00000254554, MFAP3, ZSCAN29, WNT2B, SLK, ADAM12, ENSG00000213025, PDK3, POLR3G, AC024560.3,
RAB1B, SRSF1, CCR5AS, SNORA17B, IMPDH2, TPM3, MIR4733, SNORD58B, DNAJA2, ENSG00000237298, EFCAB13, MAP1B, MON1A, SLC16A1, TTC39B, RUSF1, PPM1N, PPFIBP1, UCK1, RPS3AP55, MAP3K5, RPS12P13, RN7SKP91, TBL3, SCG3,
AGAP3, DNAJC25-GNG10, PIP5K1A, PRKG2, ENSG00000233170, ARID2, RETSAT, RPL26, AL513314.1, ENSG00000279304, PIGO, AL157904.1, FBN2, ARHGAP44, NDUFV2-AS1, TEX2, PEMT, SOX2-OT, RBFOX2, TMEM259, LOC100420531, AL109945.1, PDLIM7, ZC3H3, ENSG00000267852,
TTC32, ENSG00000253483, CRB1, PRPF3, ENSG00000214189, RHPN1, PRR16, NR0B2, HLA-F, DMD, ZNF300, LINC00607, RAB13, FASTKD1, HNRNPH2, AC116021.1, SPIN2B, DIPK1B, KDM4D, QTRT2, CCDC92, OSGIN2, UBE2V2, LINC01944, BLOC1S6,
ISM1, ENSG00000267022, GRM8, ENSG00000257830, PFKFB4, SERPINE3, ENSG00000231584, FAM151B-DT, LRCH4, WDR6, TCERG1, MEPCE, AC074389.3, B9D1, ENSG00000234193, SF3A2, CHP1, LOC105377329, PRPF40A, LOC100533727, ENSG00000267287, HAO1, VWA1, GGH, LOC101927557,
ZNF14, ADAMTS9, RNA5SP152, PRDM8, RNF10, AC080075.1, RABL3, CDH2, RANBP3L, CROCCP2, DGCR5-1, TRMT2B, C16orf95-DT, EARS2, ENSG00000256030, ECT2, ZNF414, LOC124906345, CHST11, RPPH1, HRAS, RPS6KL1, TWSG1-DT, COA4, RIF1,
USP21, BEND5, AC005899.8, ENSG00000231328, LRTM1, NDUFA13, TRAP1, RPL4P2, PIANP, PDK4, ENSG00000248161, SPOPL, RUMY2, ENSG00000272933, CDKL2, COPS7A, SELENOP, ENSG00000227295, HNRNPA1, IGLV1-47, ZNF74, SPHK1, STRIP1, BCAS4, SEC61G,
MPHOSPH8, LOC124900193, DLGAP4, RBM14, AC109495.1, ARHGDIA, SLCO2B1, ATRN, LINC02432, ALAS1, ENSG00000242136, HYAL3, POLI, PIGF, CREB1, BCO2, ENSG00000270868, ESRP2, MAU2, TEX10, CSKMT, ZBTB48, UNC5A, CCND2, CT45A11P,
MAN1A2, BCL11A, LINC01168, MICU2, LINC00520, AC074212.1, HEXB, METTL26, ENSG00000273049, PSMD13, ENSG00000254483, ITGB1-DT, VARS1, FAM174B, FGFR1, SPACA6, AL354813.1, ULBP1, SFT2D2, TRPV2, ENSG00000248222, KIAA0930, GPR166P, POLR2E, CENPM,
DHX16, ECH1, BBLN, INTS6-AS1, EP400P1, AC108868.2, EIF4E, KCTD15, UNK, AC006141.1, UXT-AS1, ITPK1, EXOC8, MAP3K20, NFATC3, TM9SF2, AC006157.1, NEURL2, WBP2, ATG9A, TPTEP1, CDH22, HERC4, IGHV3-35, ENSG00000186184,
MAFA, C5orf24, AARSD1, ZC3H12A, TBC1D3P7, ENSG00000263293, TOMM40L, ENSG00000224366, SAT1, ENSG00000223797, RAB3IP, ILF3-DT, ENSG00000236869, LMAN1, SETMAR, ZNF782, DDR2, KDM4C, NDUFB3, ENSG00000228616, INIP, TNIP1, BTN2A3P, NFIX, LINC01504,
MYO15A, CDH4, KLF4, GLRX, GSDMD, NOAZFP, UBXN11, LOC101927687, PKD1P6, TRAPPC5, NAA16, LINC01074, OASL, CIPC, BAZ1B, FAF1, ENSG00000240216, EPHA10, ENSG00000229949, XPO4, ENSG00000259053, MIR762HG, IL17RA, LINC01332, SNX10-AS1,
ENSG00000271361, ENSG00000243491, LINC02882, KLHL7, CIBAR1, KTN1, EIF4E2, ATP6V0E2-AS1, RGMB, LINC01902, DUSP10, C1orf52, COX6A1, LTO1, GET1, FBXW7, MIR567, U47924.2, LGALS8-AS1, WDR27, NR2F2, P4HA1, ENSG00000266302, AC004672.2, INSL6,
ENSG00000267533, STARD7, ZNF653, BLTP3B, SON, DCAF1, AP003498.1, YPEL2, ZDHHC21, ZBTB7C, LOC101927468, LSM3, ZHX1, C1GALT1C1, PLSCR4P1, GLG1, MIR3185, ENSG00000105793, ENSG00000238058, AC006115.1, MOCS2-DT, ENSG00000251537, SCN4B, ZNF609, ENSG00000280363,
CCT6A, EDEM3, KLC2, NR1H3, RN7SL494P, LOC124904631, FIGNL1, MIR5586, LARP7, ZFAND6, NUP98, ENSG00000278982, AMBRA1, FAM168B, SCNN1G, THAP6, SLC39A13, CBFA2T3, ENSG00000252284, SLC9A1, DSTN, LRRC40, CLCN4, RPL32P3, DYRK1A,
THBS4, DDHD1-DT, NCOA5, MIR548Z, RAB27B, RPL19, PAFAH1B3, PVR, HOOK3, KRABD4, FBXL2, CBL, CSNK1A1, AL589990.1, ARHGAP27, ACTMAP, BZW2, MTHFD1, AC243571.2, INO80C, CRIPTO, LOC124903592, LOC100421347, CHN2, CLDN14-AS1,
ENSG00000261471, ZFP62, IRAK4, BTN2A1, CCDC88C, SLC39A6, LBX1-AS1, CELF2, ENSG00000250357, UPRT, RGMA, JRKL, IGLC2, AL583810.3, ENSG00000269473, ZCCHC8, SEH1L, ZMYND8, ZNF888, RBBP8NL, ANKRD54, CDAN1, PTPN13, NFIB, AF106564.1,
GPR161, ZNRF3, ESAM-AS1, DSPP, ENSG00000258636, NAP1L5, CDC6, EIF4EBP3, GAS6, MBD1, OCEL1, ZNF429, ENSG00000235901, RPS26, MIB2, DYNLL1, ATP5MG, CFAP418, TZMP1, MAPK8IP2, GNB1-DT, CLDN7, DNAJC30, ENSG00000230124, CUL9,
KLRG1, EBNA1BP2, RILPL2, ST8SIA3, SERAC1, DIP2C, RPS12, PTGER1, ENSG00000230185, IRAK1BP1, BBS2, CNGB1, HSPA2-AS1, PLEKHG1, ENSG00000269954, AC010761.2, HMGB2, PHB1, HDAC7, RRP7BP, USP44, PDCD10, CBLB, ENSG00000236269, AP001972.4,
ENSG00000236107, QKI, CCDC121, KLHL35, TP73, ENSG00000267699, PNPLA8, AC009093.2, ID1, TAF6, AC009229.2, CYP2U1-AS1, ZNF555, TMEM204, HAPSTR2, NHEJ1, UMODL1, MYOM2, R3HDM2-DT, HERPUD1, NHSL3, HNRNPH1, SNORD116-9, ENSG00000213560, ARTN,
IFT140, ENSG00000225513, ANKRD20A11P, PATZ1, CCNL1, PLD4, SNORD15A, SOCS4, TERC, HLTF-AS1, KAZALD1-DT, USP10, WDFY3, JADE3, IFT22, USP27X, DECR2, NBPF3, FP325332.1, AC110769.2, PIH1D2, INSM2, LACTB2, CMTM7, XRCC4,
ATXN1L, ACRBP, ENSG00000226043, EWSAT1, DDX43P2, ITPKB-IT1, CBX3, ENSG00000253582, PPIL4, MIR6821, PLBD1-AS1, KRT80, CEP162, SYTL4, AC131254.2, RN7SKP181, NDUFB4, SLC37A2, DDHD1, AL356441.1, FAM86C1P, SLC35D2, ZNF697, ATP9B, ALKBH8,
AC073314.1, MAPKAPK3, ENSG00000269516, LINC00336, PIGO-AS1, ENSG00000241462, LOC100289230, OSGEPL1, SLC39A9, IFI27L1, AC011495.2, ZNG1E, BCL2L13, GTF2IRD1P1, INTS13, ALDH1A2, CISD2, AC015712.1, ENSG00000245468, NOSIP, RNVU1-28, ORC2, SH3GLB2, FA2H, MIR3180-5,
ENSG00000271949, CLCN6, SEC61A2, RELA, SLX9, LOC124904154, ENSG00000283577, CSPG5, RARS2, RNA5SP221, KCNK4, ENSG00000273155, EHF, ZDHHC2, ZNF295-AS1, ZNF816, NOP53, LSP1, AC090844.2, TBL1XR1, NDOR1, RPL29, LRP2BP, NECAB3, APOBEC3C,
ATP2B1, TPCN2, PMS2CL, STUB1-DT, POLK, TCEA2, TOP1MT, ENSG00000225727, SPON2, GPR146, DNTTIP2, ECHDC2, SPTB, ENSG00000271150, ARID1B, DDX3X, GATAD1, ENSG00000280987, ZFX, ACER2, LINC00680, ENSG00000259179, COG6, CH25H, NOTCH2,
ENSG00000280022, PSMG3-AS1, MFSD11, DSCAML1, RFESD, SPDYA, MCM3AP-AS1, ENSG00000282840, FXR1, ENSG00000275948, RBBP4, CYSTM1, RANBP6, C1orf74, LINC01777, GPM6A, TLR3, TRPM8, SLC25A5-AS1, GUF1, UVRAG, ZNF524, PATE2, RNF19B, MIR124-3,
RBPJL, LINC01805, PRSS35, RPL37AP3, AC023669.1, MINDY3, SDHA, MRE11, ENSG00000180385, MAML3, C1S, EFHB, ARHGAP24, WDR55, TSEN34, MRI1, SIGMAR1, LOC105378289, ZFAND3-DT, SNCA, TMEM147, ABCE1, METTL18, AC013394.1, EXOSC3,
KRTAP5-AS1, TUBAP10, VPS4A, ENSG00000260455, PRKAB2, RXFP1, MAVS, GMEB2, GTF3A, MIR5707, CDCA4, HSPB8, SH3RF3, ENSG00000268744, UBE2L3, MAP2K4, HGD, JDP2, CAMK2N2, AC022509.4, PALLD, H2BC5, UBE2R2, ENSG00000279140, H2BC14,
ARID3C, TPI1P2, HSCB, FUT8, GPR35, TSPAN5, PCDHB10, ENSG00000238123, UPF2, ENSG00000280155, CD274, DEFB132, ENSG00000224093, LINC02714, RPL35A, SYN1, EFHD1, ENTPD4, MZF1, KIFAP3, SSH2, TRIM46, PSMC1, CD63, SNORD84,
PIP5K1C, NHLRC1, CDC20, ENSG00000255921, CPB2-AS1, CALR3, CNTNAP5, AC009163.7, SLC6A6, ABCC4, C1orf159, MYPOP, AC026691.1, LINC02268, ETS2, TMEM126B, CYP4V2, SLC44A2, CAPRIN1, ENSG00000236008, MYO3B-AS1, PIGZ, ENSG00000249257, IGLVV-66, STAT1,
RPL30, ADAMTS6, RAPGEFL1, ENSG00000248334, ENSG00000235050, LINC01251, RPP14, TDRD10, AC012442.2, AC051619.6, AC015468.3, SPAG5, SNHG31, MCM3, DTX2, ATP5MF, ENSG00000216775, ENSG00000250519, C1orf56, LOC124904553, HOTAIRM1, VIRMA-DT, LOC101927793, ARPC3, PGS1,
FADD, LSM1, FTSJ3, RBM3, ABCB6, LOC124903037, URI1, ARPC5L, ZNF37BP, ZFP2, HEXD, MAN2A1, FOXN3, ENSG00000225869, SLC17A7, CCN1, LOC124903667, MED25, DLX3, FHL1P1, SERPINE1, ZNF440, COXFA4L2, TIAM1, SNX5,
LOC124904478, TRIM16, ANKRD17-DT, ENSG00000232044, CD164L2, CHCHD1, CCDC12, AC074029.3, TUBA4A, ENSG00000280247, MAP4K2, AFG2B, BAX, ENSG00000280734, DUT, MIR4449, DAGLA, ADAMTS17, GJD4-AS1, UCP1, PPP1R12A, AC016257.1, LIMCH1, ELOB, LRIF1,
CUEDC2, HBG2, UCP2, SLC38A12, GABRG3, DLX4, SEC61B, PLPPR1, RNU5D-1, SLC16A3, MIR9-1HG, ENSG00000215409, RPL23A, KIRREL3, ENSG00000267346, PHYKPL, ENSG00000271018, TMA7, LINC01829, ENSG00000203804, KIF9, LOC101927143, SAMD4B, SDF2, AC145207.2,
COX7A2, SERPINA1, P2RY6, ANKMY1, AL512444.1, ATF7IP2, RNF32, STAMBPL1, INSIG1-DT, CSRP1-AS1, SLC16A14, ENSG00000277108, RPH3AL, ERN1, MYZAP, TNIP2, SNX30-DT, CHN1, TBC1D10B, DDX60L, AC139887.3, HMBOX1, CBFA2T2, RNU6-1271P, LOC101928008,
ZNF583, RPLP1P13, PRMT7, ENSG00000277099, TIAL1, AC018814.1, CNEP1R1, C16orf89, ENSG00000275054, NCR3LG1, PPT2-EGFL8, MORN4, EIF1AY, MIR132, EOLA2, HOMER1, TSPYL2, VPS37A, KPNA4, ID2-AS1, XRCC2, SRCAP, ANKRD19P, MIR100HG, ADHFE1,
MREG, PIK3C3, ZCCHC4, ENSG00000281937, ENSG00000226595, SH2B2, CHERP, UBE2D4, TEDC2, NPRL2, VEZT, PDE4DIPP6, B3GALNT1, C1orf174, TAF6L, TMC1, NQO2, CCRL2, COX7A2L, DLG5, ZNF589, FBXO33, ANKRD20A3P, PCSK9, USP27X-DT,
GRK6, LY75, CENPN, SCOC, PPP2R3B, SELENOOLP, MT-TG, EPHX1, IMPG1, TNRC6C-AS1, NAA35, LOC100506474, COPE, FSD1, CHAMP1, PPTC7, NOG, TRABD, SF3B3, CCDC69, CXCL8, CD55, ENSG00000274760, CFL2, SRP9,
PPFIA4, LINC03103, PSMA7, RNU6-92P, NPHP3, AC009720.1, EMP1, ODR4, H3C9P, RAD51B, GNG12-AS1, AC007038.2, MC3R, IER3IP1, SCAF1, IFT27, ENSG00000260443, RBMS2, RBM25, MEIS1, RCAN2, PRUNE2, AL121748.1, ABCB8, PNMA8A,
SEC62, ATOSA, ATG2B, ENSG00000225760, RNA5SP490, LONRF1, SMCR8, ZNF705A, CCDC71, ENSG00000259217, AC110769.1, SLC6A1, IFI6, CACNA1E, CHAC2, P2RX5, POLR1G, ENSG00000115934, HELB, CD2BP2, ENSG00000255161, ENSG00000271666, AC107294.1, ENSG00000268153, ALG8,
AL357314.1, LOC105370185, MRTFB, CCNO-DT, GHET1, FGF12, TRPM6, IRX4-DT, C19orf73, AGR2, SPTBN4, AL161421.1, AL031665.2, ENSG00000256343, STAG3, ZBTB45, SLC25A26, ADAMTS7P4, BRD3OS, LOC124900217, DUSP8, CSMD1, PLAA, ENSG00000275613, RMP64,
KLRC2, CFAP97, TMEM200C, NMRK1, ALKAL2, TDRKH-AS1, TTC4, AC005280.1, FTL, NIPA1, AC011468.5, VPS13B, ENSG00000234233, PSMB7, IRAK3, AC118658.1, GLCE, TLCD2, MED20, ENSG00000273299, LOC124902280, TMEM222, DESI2, CYBRD1, MIR3945HG,
ACAD8, ADAM15, COL6A5, USP40, AC087623.2, PPP1R27, SAMSN1, CSTA, MIR4674, IGSF9B, RPTOR, DDX52, AC097358.2, UBE2R2-AS1, PTPRF, UGDH, AL031123.2, ENSG00000236349, IL5, FOXN3-AS1, CDC42SE2, COX8A, LINC03235, GALK2, ENSG00000272297,
TRPV6, SLC22A15, RAB11FIP3, LINC02453, KCTD11, BRD10, MDGA1, ATP5F1B, SCLT1, ABHD13, APOOL, ADGRE3, SPECC1L-ADORA2A, ARFGAP1, DICER1-AS1, UTP3, ATG4A, UBE2G2, ENSG00000279879, TRAM1, TAX1BP1-AS1, ARRDC1-AS1, RBM22, CORO2A, REST,
ENSG00000279014, ENSG00000271335, TCOF1, OIP5-AS1, GPX3, SLC30A1, PPP3CB-AS1, ENSG00000179420, CERS2, MAD1L1, PHB2, VTA1, ZC3H7A, NBEAL2, CIART, ENSG00000233643, ENSG00000273046, USP16, ENSG00000228485, LRRCC1, SYNM, PTPN14, ACHE, ZNF8-DT, ST3GAL5,
PROM2, ENSG00000236153, MIR4766, OR2J3, ISYNA1P1, LOC124904151, PPDPFL, FAM221A, UGGT2, ENSG00000255465, ENSG00000267265, ENSG00000254678, NIP7, B3GALT1-AS1, CCDC6, SI, PSMB5, SYTL1, MRPS23, DEAF1, CFAP58, KCNJ8, SIL1, DNAAF11, RAP1A,
KIAA1755, ENSG00000224273, ZNF256, XYLB, ENSG00000258120, NOTCH1, CDHR3, TMEM135, MIR203A, AC079305.3, BTNL12P, UAP1L1, MED31, KCNC4-DT, GREM1-AS1, EPN1, ANKRD40CL, AAAS, CYREN, PAQR3, UQCRB, ZNF214, NADSYN1, FGF14, TLE6,
SMC4, MIR7-3, BET1, ENSG00000238166, PLEKHA4, RPS9, AC021549.1, WNT5A, NXT2, CEP68, RN7SKP212, TRIM6, ENC1, RABIF, RMI1, KLHDC3, MINCR, MYH11, KDM3B, AL050403.2, NUP50, CKS1B, LUM, RSRC1, MIR4662A,
RASAL2, RPL11P1, PDXP, AC083843.2, PDZK1, AL355001.2, WDTC1, MYNN, ENSG00000227313, SERF2, C22orf46P, ELK3, GRB2, TXN, BRPF1, ALG1L9P, RPS3, PRRT4, GABPB2, SNX9, TMIGD1, RBPMS, SLC9A5, ADPRS, SLC9A7P1,
SELENOT, RHAG, AL160411.1, AADAT, AC012038.2, AL161937.1, TPM1, ENSG00000225925, ENSG00000283196, ENSG00000272762, FRMD5, AC005256.1, PTPN23, VTRNA1-2, SP140L, COL14A1, LINC02953, C11orf65, ENSG00000229407, SLC35F3, FRRS1, MARCHF10, BDH2, GAL3ST4, ROCK1P1,
FOXB1, KCTD13, CENPA, ACP6, RASL11A, COA1, MFSD6, SPINT1-AS1, ENSG00000239899, AC082651.4, SUCLA2, ARHGEF10L, CXXC4, ENSG00000279016, RAP1GAP, HEMK1, AC135048.3, MIER2, ENSG00000257668, AC008897.2, JAZF1, DGCR10, AC008147.1, KIF17, ENSG00000277967,
ENSG00000214283, UGT2B26P, ENSG00000250933, CMPK2, SLC4A5, MAP3K21, ENSG00000279757, AL049612.1, SNX29P2, RARB, AC021188.1, FAM162A, CYB561A3, NEK6, SPECC1L, DALRD3, CMAHP, DDI2, LDAH, KMT2B, GTF2A1-AS1, HAPSTR1, SULF1, ENSG00000278922, SYAP1,
AC087672.1, LOC107986277, SSC4D, ANKFY1, PSMB9, SMIM10L1, C15orf61, HOXC10, PITPNA, NUDT17, USP12, RNU1-98P, IGSF9, USP47, ATP6V0A1, AC068790.3, G3BP2, ANKUB1, ALPL, CDC16, MRPS15, RPS28, MICALL2, AC103925.1, PPDPF,
CCDC146-AS1, CLIP4, MOB1B, THAP1, ACBD7, AC026124.2, CEND1, BTBD6, TMEM67, EZR-AS1, ADAMTSL3, ARL5B, THRAP3, CARHSP1-DT, VTRNA2-1, CFAP95-DT, ENSG00000236816, SPATA2, ENSG00000234556, ENSG00000229421, ENSG00000248531, BIN1, TBC1D5, EHMT1, AP1G1,
ENSG00000260565, EN2, NDUFS3, NT5C1A, TTI1, FAM193A, RN7SL688P, BRINP2, MCM9, HOXD9, NOP10, PRELID3A, VN1R13P, YTHDF2, SNORD35B, ACLY, HUWE1, LATS1, B4GAT1-DT, AC021594.2, LOC105377155, RAB35-AS1, NRL, PIERCE1, PCK1,
BTC, MAP3K14, RNU5F-8P, NR6A1, SENP1, TEX14BP, CNN3, ENSG00000282682, CAPN10, HAUS2, LOC105370941, ENSG00000228956, UBE2C, TTC7B-AS2, EEF1A1P23, BCL2L12, ENSG00000257953, AC069148.1, CYP4F11, SMIM10L2A, BNIP3L, EYA2, AL356259.1, ENSG00000231409, PAPLN,
OR2I1, TFB2MP1, GTF2I, RPL36AP21, BIRC5, PCDHB8, CROT, DEUP1, LINC02841, SMARCB1, RNA5SP242, ENSG00000280291, GPATCH2L, MACO1, ARHGAP10, AC112220.2, ENSG00000255507, SHCBP1, BAIAP2L2, ST3GAL1, ENSG00000279711, COA3, ENSG00000249956, ENSG00000283352, UBTD1,
ENSG00000226440, SMIM2-AS1, ZNF462, ENSG00000229068, KCNJ3, EFNA3, AGPS-DT, BSX, AC026726.1, NAGA, ZNF423, ISX, RNU6-1276P, ZNF16, IGBP1P5, RMI2, ZNF319, SNORD38D, KLF2-DT, LINC01592, KLHL28, CAP1, ENSG00000267334, MAP2K1, PPP5D1P,
GABPA, SULT2B1, SPI1, RNASEH2B, MSRB2, LINC01970, ANTKMT, ENSG00000259424, TMED4, CNKSR2, GALNT10, ENSG00000261220, ENSG00000227799, SAXO1, GPR160, MARS1, TUBAL3, GGT1, NWD1, CZIB, SYN3, ZNF426, RPL6P28, SF3A3, IMPA2,
ENSG00000283224, AL136181.1, DMKN, TXNDC15, GNAS, AL161785.3, AC074032.1, ARHGAP40, RNU6-1055P, ZNF503, Z93930.3, PCYT1A, ALDH5A1, CPT2, MIR7851, SYT2, ENSG00000174840, ENSG00000216621, GATA6-AS1, AC004233.3, NIPAL3, ZCRB1, MYL9, ATF5, ENSG00000229237,
DNAJC24, AC092171.4, RNF121, ENSG00000247373, ZNF841, RPF2, AC007216.2, ERICH6, APH1B, LOC107986768, ECD, MIR4654, SDHAP1, ATP5MFP1, ZNF212, INHBB, ZSWIM4, RACK1, CADPS, NPR3, NRG2, RCL1, TM9SF1, AP001922.3, KCTD9,
VAT1, KLHL27, CDK13, ENSG00000275121, MARVELD1, SPINDOC, AC092435.1, ZNF268, SNRPF, ENSG00000261242, BDKRB2, ENSG00000261553, RNU6-55P, LINC01409, TRIM58, EPHA6, DDX59-AS1, NOX5, WDR38, RPS4XP16, SUGT1P3, ATAD1, SAP130, AL021026.1, NUP155,
SCAF8, INPP5F, BLTP2, NUDT3, C19orf53, ZNF134, PPP6C, MAD2L1, SNORA71D, LINC00656, HCP5, HAX1, UBB, ENSG00000225336, SCGB1D2, DCLRE1B, AK3, ULK4, SLC49A4, RAP2B, LIMK1, LETMD1, ABR, DACT1, ENSG00000279322,
STXBP4, PKD2L2, CARS2, MCTP1, UFD1-AS1, PLEKHM1, ENSG00000254860, SPATA4, ZNF790, CHADL, RANBP17, BICD1, CCDC106, ENSG00000269388, ARSK, CFAP58-DT, FKTN, SELENOI, ENSG00000258653, ENSG00000267986, FICD, LOC124903567, ZFTA, PLD3, SGTA,
MIS18BP1, AC092807.2, AC005013.1, TEDC1, SCYL3, CDHR2, NXPH4, SIM2, JPH1, ZGRF1, TTC14-DT, KCNH8, HMGB3P29, AC104564.2, GRID1, AC005840.2, FANCA, SLC8A3, NFYA, TRMT112, WASF3, ENSG00000250222, LINC02028, WNK3, C4orf46,
DHX36, LOC124904695, VGF, RFX3, JPT2, ENSG00000280530, SCGB1A1, USP31, MAJIN, AL359182.1, ZNF513, ADH5P3, SBSN, VSIG10L, ASPM, IDH1, ADARB1, KANK3, PTMA, MLYCD, RNU6-1000P, SLC35A2, LOC124902860, COL1A1, DRC9,
MTLN, PIEZO1, NIPBL, AL138762.1, TTYH2, PHKG1, PPP1R7, SANBR, POU2F3, CORIN-AS1, COPS4, TNFRSF11B, EPB41L5, SEMA4G, TMC5-AS1, NHLRC4, CLCN2, ZNF396, NIBAN1, ACADS, ESR2, ADGRA3P1, TRIP12, AC084018.2, PLCD4,
PRPH, ARVCF, ZNG1B, BLMH, CASK, STX16, ZNF84-DT, ARHGAP29-AS1, ZNF23, SLC2A6, INHBA, PCMTD2, LRRN2, ADISSP, AC091045.1, ENO1, SLC38A3, PCBP2, AL353732.1, ENSG00000260678, AC004870.4, LEMD1, PPIF, ENSG00000188002, EMC8,
LOC105379327, NHLRC2, AC010761.5, AL009181.1, FRAT2, EIF4ENIF1, LMBR1, FRG1JP, ENSG00000237137, POLR1HASP, RCHY1, CFAP90, IGKV6D-41, ENSG00000269749, ITGAL, RALYL, LRRC4, IGDCC4, ZC3H13, VPS28, FAM157A, MIR3613, IRX5, BOLA1, LOC100419928,
ASCC1, RNU6-952P, SETBP1, MPDU1-AS1, RNFT1, AL118558.3, PTPRS, ZNF280D, CEP170, TTC39C, TMSB4X, HLX, AP1S3, AC009137.1, RPL35, SFXN5, AC009570.1, LOC100289091, SEPHS2, ENSG00000253605, CDK4, TDRD5, TMEM102, SPART, KRTCAP2,
FZD3, H3P9, TMEM14B, SLTM, TUFT1, GLIPR2, ZKSCAN3, ENSG00000275834, KMO, EPHB6, CRISP3, CHEK1, GTSF1, TSPAN19, CCDC180, ENSG00000272888, TRGV4, ELMO1, CARF, MAK16, FBXO22, ENSG00000224897, SPRYD7, CWF19L1, REXO5,
MYORG, EHD4, TAGLN, OST4, TPM3P9, DIAPH2, ARL5AP3, NEXN, PSMB6, ARMH3, SPTA1, ENSG00000258728, RNU7-55P, RADIL, KHK, PTPN12, ENSG00000256514, AC022509.3, WDR24, CPE, ENSG00000267280, ANKRD55, FXR2, BRWD1, ATP10A,
TRMT1L, TRAPPC12, PCBD1, RNF224, CLDND2, LOC100421622, TSNARE1, AC124067.4, LINC02749, C2CD3, PPP6R1, SMARCD3, ENSG00000259461, CD209, AC104389.2, MUC5B, ENSG00000260657, EIF2B4, MIR6811, NATD1, ZMYM4, NAPB, VNN2, FABP5P5, CPS1,
PIBF1, MPND, GALM, TTF1, ANKRD42-DT, FAM76B, ENSG00000260992, RNU6-1008P, GRIPAP1, NMT2, DCHS2, H3C13, TAB1, CTF1, IGLL5, ENSG00000277427, LBR, ENSG00000250061, QSER1, ENSG00000273796, ALCAM, CENPH, ENSG00000256591, ENSG00000279114, NECAP2,
DPP9, AC026401.1, ASXL1, AP3B1, FBXO27, ANKRD13C-DT, ZBTB8A, SMKR1, PPCS, GPS1, DHDDS, NCAN, ARHGEF26-AS1, MGAT4C, AC080013.5, C14orf132, ENSG00000205794, ENSG00000249942, ZNF607, XRN2, LDB1, SIAH2, FYRD1, DIDO1, ATAD2B,
ENO3, TSC22D1-AS1, CCT3, LCP1, MIR3115, ENSG00000259854, TIMM17A, PLEKHA6, TAF1A, SMIM10, IFTAP, AC020661.4, TRIP11, IRGQ, AKR1C1, GNA15-DT, RAE1, QNG1, ZNF519, H2AZ2, RNF166, INHA, PTRH1, SLC30A6, ENSG00000242073,
ADCK1, BTNL9, RRS1, SLC2A5, DDX19A, RBM12B, ENSG00000261485, IL17RC, NKAP, AL008635.1, LINC01569, CEP135, TMEM217, RPL11, ENSG00000259595, PLAAT5, SACS, SLC25A46, DTX4, CHCHD2P11, AL356133.2, ZNF391, MLLT1, ATG14, FHL3,
POFUT3, GNL2, MNMIP1, LOC101929408, PAPOLA, ENSG00000261071, ARL10, FBN3, SNAPC3, FMNL3, PAQR8, MIR5698, ENSG00000227803, HES7, AC008825.1, LOC124905068, ENSG00000270136, FDFT1, ZNF444, LOXL4, BMX, SERPINB9, RNF8, S100A4, AHI1-DT,
LPAR1, MVB12A, CABP1-DT, SNX8, CXCL13, MGST1, LINC01287, ARID5B, SOS2, C1orf216, TOMM7, ZNF354B, RNU6-742P, ST18, PLXNC1, TENT5C-DT, RPL31, IL4R, TRIM6-TRIM34, OXR1, LINC01115, NDUFAF1, PLBD1, BAZ2A, GPSM1,
AC016405.2, ENSG00000272195, PMS2, RNF115, KLHL29, NKAIN4, MAP3K15, PJA2, ENSG00000267174, POLR1E, KIF27, ITGA9-AS1, AKIP1, DSG2, NAV1, AL033504.1, ENSG00000279017, LOC101928295, MBOAT2, SLC11A2, AC026469.1, ENSG00000256073, ARHGEF39, YKT6, BARHL2,
ENDOV, PEX11B, WWP2, HNRNPR, RGS5-AS1, LEF1-AS1, KCNQ4, AC005224.1, ENSG00000261067, RASGRF1, JAK3, ENSG00000257497, YTHDF1, DEDD2, BCAR1, PFDN4, CADM2, LINC00471, RBM26, ENSG00000215105, ENSG00000254851, HOMEZ, OXNAD1, FOLH1, SIRT4,
RSPH14, PPP2R5A, PTP4A1P3, AC015813.4, DVL2, MROH7-TTC4, CENPQ, VCPIP1, SP2, ST3GAL2, NQO1, BMP7, PAPSS1, ZNF273, UPP1, KHSRP, MGST2, TMED7-TICAM2, LINC02372, DHPS, TRIM25, ENSG00000271741, SPG21, LINC01503, AC093523.1,
SMYD4, SRPK1, FBXL8, NPHP3-AS1, SUSD3, KARS1P1, SLC26A2, ZNF7, CSMD3, SNORD115-14, ASH2L, TIMM44, SLC13A3, RN7SL322P, ITPR3, PNMA3, CASP8, RASL10B, PDIA5, MET, ENSG00000249572, CIB1, HADH, LINC02609, RNU4ATAC16P,
CALB1, BCAM, HOMER3, CASD1, ZNF667-AS1, SCAT2, SLC25A51, BICRA, JRK, KLC4, MS4A12, LRIG1, P4HTM, NMRAL1, MIR4434, SMOC1, LINC02613, ENSG00000223799, ZNF587B, ENSG00000236474, ERCC2, TACC3, ACTG1, VILL, PFAS,
HELLS, BPHL, SARDH, KRT8, AGFG2, CLDND1, HOXC13, CHPF2, PITPNC1, GP6, AL139246.4, TTLL3, LOC646012, MRPL50, KLF15, DPYSL3, SUPT3H, EEF1AKMT1, SLC43A1, ANKRD12, MIR34C, SHBG, ISG20, CIP2A, SNX2,
FZR1, OGT, TMEM200A, AC007686.3, ENSG00000259788, HEPH, ATP8A1, TIMM22, PNPT1, PAK1, AL136172.1, MTRFR, FGF12-AS2, FAT3, ENSG00000277809, ENSG00000219159, UTP18, SALL1, KSR1, SAT2, PKN3, EIF4A2, TMEM68, PWP1, CMAS,
KDM7A-DT, BBS4, STRA6, KITLG, RPLP0P6, ZNF232, AC016405.1, HTR7P1, CD9, ENSG00000204894, MON2, CDIN1, ZNF112, ENSG00000229917, MIR3912, ATP6V1C1, SPIN4, MIA2, TTC21A, LRIG3-DT, ACBD4, AC004854.2, SNHG5, ENSG00000271048, VPS39,
RAD51C, CFAP20, ENSG00000262001, H2BC8, RGS4, MALSU1, WAPL-DT, MIGA2, ENSG00000230618, CWH43, LOC105372558, ZNF271P, ENSG00000283269, PCDHGA12, PDE1C, AATBC, HCG20, RTEL1, MED29, AC099541.1, PCDH8, AL049775.3, XPOT, FGF18, SRP19,
PAK1IP1, ZNF438, PACRGL, IKZF5, UBR7, KRR1, C20orf204, HSPA9, SUGCT, IL10RA, TGFBR3, SCAT8, FOXK1, GRM7, LSR, LRRFIP2, LRRC43, OLR1, AL133467.2, MAGEF1, MTMR10, GMDS, MRPL17, RPL39L, ENSG00000253819,
PCDH10, HPN, ZNF318, AC090826.2, MKS1, HDHD2, ENSG00000280194, SDCCAG8, RAVER1, ENSG00000239332, SOCS7, CCDC116, KATNAL1, ENSG00000238246, ABL1, AC005482.1, HPS6, LRP11, LINC01159, GSX2, SLC66A2, SH2D2A, KCNC1, SCAPER, PLSCR2,
TSPAN1, CNIH1, AC010327.5, PRDM10-DT, C10orf90, LINGO1-AS2, CNIH4, COL8A2, CRAT, SMAP1, ENSG00000226747, MECOM, ZFHX2, ICE1, FAM153A, STYX, RUSC2, BTG4, ODAD1, ADD3, ENSG00000248235, SEPTIN9-DT, OGFOD1, SLC35B2, ARL4A,
AC105389.1, SNX32, DISP2, COQ8B, CPNE4, EPHA7, MRPL20, RPS3AP7, IGSF11-AS1, KNSTRN, ROM1, A1CF, ADARB2-AS1, L2HGDH, ENSG00000226435, ENSG00000234026, EPB41L4B, ZNF407-AS1, BLOC1S4, FAM47E-STBD1, AC005225.2, NCBP1, ITPKA, UNC13B, IGLV2-33,
AC125494.1, HIVEP1, RAB33B-AS1, CHRNA9, ZBED1, ZNF56P, LOC105372480, LNCOC1, LINC02213, RUVBL1, PARPBP, PPP1R12B, ENSG00000255254, AC092675.2, AP003680.1, GINM1, GPI, TRAF6, NDUFA2, PTGS1, SAP30, AL157888.1, RNU6-8, ENSG00000249738, PLCD3,
SLC25A3, SMPD1, DHX30, TMEM272, ZFP3-DT, RNPS1, RER1, ZNF816-ZNF321P, SYTL5, MTFR1L, RN7SL471P, ZNF26, ARID3A, CDC42BPA, ENSG00000273062, GCLC, PSIP1, DNMT1, GRIK1-AS3, SRBD1, NUMBL, CD63-AS1, ADGRD1, B4GALNT3, AC083880.1,
HGH1, ARL3, ENSG00000271192, ENSG00000259753, TRBV8-1, MEIOSIN, CABCOCO1, AC092567.1, ENSG00000253603, SNX27, PRR15, PDE4A, PBK, LRRC36, IFT38, AC005774.2, POP5, TMEM54, ENSG00000229083, ENSG00000272752, ENSG00000259843, STK17B, ETFRF1, DPP8, RPS27A,
ENSG00000205424, ANO3, ZBTB7A, RBMXL1, APOBEC3B-AS1, GLB1, CASTOR2, ENSG00000259088, SIK2, MGAT4A, LGALS12, SNRK, ZNF664, TMEM39B, SLAIN1, CD101-AS1, GDF2, BTF3L4, HCN3, AMN1-AS1, HPCAL4, ZBTB12, ZC3HC1, DMAP1, ARPC4-TTLL3,
CCS, MME, ENSG00000254441, PLPP1, RPS19, PCDHGB1, SLC2A4RG, AL137071.1, PCAT5, CACNB2, DGKE, ENSG00000238755, EGLN1, ZNF839, CDKN2B-AS1, IPO8, GRIK4, ABLIM2, RECQL5, AC021979.2, ENSG00000227482, DNAI3, SIGLECL1, SRSF4, CTIF,
LINC00856, SLC7A11, MIR4256, ANXA11, ACSM3, MIR1538, LRRC45, GTF2B, ENSG00000235910, IGFBP3, PEX12, ENSG00000272524, FUT1, AMHR2, CNIH2, RPLP1, SEC23B, AFP, CXCL1, AC099508.1, AC012574.1, ENSG00000259863, PTH1R, ENSG00000280230, NBPF11,
ETAA1, WWC3, C11orf58, SSBP1, ENSG00000224407, LRFN3, ZNF695, DACT2, ENSG00000262703, DDX17, ZNF471, ZNF765, SPEG, NFIA-AS1, LOC105374655, GEMIN4, FCRLB, ZNF571-AS1, ZNF19, SNRPF-DT, C9orf40, RHOH, AC090679.2, SEMA4A, LINC01117,
ACTL6B, DUT-AS1, LINC02098, RBPMS2, CHURC1, CHST2, ABCB7, JAK1, H2AC13, ZDHHC3, MIR4536-1, LOC101928053, SNORD13, ZNF585A, LHX2-AS1, CWC25, RAB19, ENSG00000115239, CCT6B, C3orf49, RNA5SP371, CENPO, ENSG00000223546, FKBP4, AHCYL2,
H3C1, UROD, FTCDNL1, ENSG00000184220, ATP8B3, POLR1H, ZNF234, ENSG00000280023, NSUN5P1, TLE5, RNF170, AC245140.2, BABAM2, ABHD10, CDKL1, ZER1, NOP2, EAF2, FECH, MCUB, TTLL7, RNU6-235P, KMT2E, PLCXD2, SNX18,
RNU6-570P, KCNG1, ADCY2, POLE3, DPEP3, ASIC2, LRRIQ1, ENSG00000259080, TGS1, LINC01275, FAM199X, ENSG00000232065, AL139286.2, ENSG00000249743, ATP9A, ENSG00000279243, HNRNPDL, DMBX1, ZFP36L1, ENSG00000215864, RNF217, RHBDD3, FBH1, CIB2, LMO7,
SMIM29, TIAM1-AS1, LOC124909425, INTS3, AL008718.2, ENSG00000217408, AL135786.2, RPL32P30, LPP-AS2, PLEC, PIPOX, RPL8, ZC3H14, DHRS12, HSPA8, GTPBP4, AP1B1, NOP14, XYLT2, AC005920.1, ENSG00000283246, LIN28B, ABCC5, ATF6, CRYAB,
LIMD2, SOX9-AS1, PDP2, RNU2-72P, ENSG00000279476, RBM17, MRPS7, AC008406.3, AC016831.1, CUL4B, MAP1LC3A, VPS54, AC079414.3, VPS36, MIR4531, INTS10, ENSG00000218027, ZNF84, DENND1A, SEMA3E, S100A14, SMPD3, ENSG00000245910, STARD6, AGO3,
CYB5D2, WDR19, PRKACB, TSFM, DENND2A, PNRC1, RAB3B, PIP4K2C, ARMH4, BACE1, DUSP15, DPH5, NUBP2, TAF3, ENSG00000227141, AC138207.4, FLT4, ENSG00000230385, ERVK3-1, AC243585.2, AC128687.2, BX255925.1, LANCL1, CNDP1, LAMB3,
ERV3-1, EPHB1, MRPL15, ENSG00000259380, GPR155, NLK, TENT5C, LHX6, DNAJB5, WASL-DT, NKAPD1, AC090181.2, RNU7-90P, CD300LD-AS1, HDGFL3, LGI1, ENSG00000231170, UBQLN1, PER1, ENSG00000257052, OLFML2A, GPHN
